MP_POSTNATAL_LETHALITY
Mus musculus, MSigDB 2026.2.Mm, Mammalian Phenotype Ontology

premature death anytime between the neonatal period and weaning age (Mus: P1 to approximately 3 weeks of age)

Exact source: MP:0002082

Members (1101):
3425401B19Rik, Abca1, Abl1, Acadm, Ace, Ache, Ackr3, Acta1, Actc1, Actl6b, Acvr2b, Adam12, Adam17, Adam19, Adam22, Adam23, Adamts1, Adamtsl2, Adarb1, Adcy3, Adcy7, Adcyap1, Adcyap1r1, Adk, Adra2b,
Adrm1, Aff1, Afg3l2, Agpat1, Agpat2, Agt, Ahi1, Ahr, Aimp2, Akap6, Akna, Akt1, Aktip, Aldh1a2, Aldh5a1, Alk, Alpl, Amotl1, Angpt2, Angptl4, Ank1, Ank2, Ank3, Anks1b, Ano1,
Anp32b, Ap1m2, Ap3b1, Ap3d1, Apaf1, Apc, Apob, Aprt, Aqp11, Aqp2, Araf, Arb2a, Arg1, Arhgap1, Arhgap29, Arhgap35, Arid5b, Arih2, Arl3, Arnt2, Arx, Ascl2, Asl, Ass1, Asxl1,
Asxl2, Atf2, Atf4, Atf5, Atn1, Atox1, Atp1b2, Atp6v0a1, Atp6v0a4, Atp7a, Atp7b, Atp8a2, Atxn1l, Avp, Avpr2, B4galt1, Bace1, Bag3, Barhl2, Basp1, Baz1b, Bbip1, Bbs5, Bckdhb, Bcl2,
Bcl6, Bclaf1, Bdkrb2, Bdnf, Bicc1, Bicd2, Bmi1, Bmp4, Bmp7, Braf, Brca2, Brd2, Brd4, Brinp1, Bscl2, Bsg, Bsnd, Btbd7, C1galt1c1, Cacna1a, Cacna1b, Cacna1c, Cacna2d2, Camsap3, Camta1,
Canx, Cap2, Capn5, Car4, Card14, Carm1, Carnmt1, Cask, Casp3, Casp9, Casr, Cbfa2t2, Cbfb, Cbl, Cbs, Cbx2, Cbx3, Cby1, Ccdc39, Ccdc40, Ccdc65, Ccnd1, Ccser2, Cct2, Cd247,
Cdk4, Cdk5rap2, Cdkn1c, Cdo1, Cdon, Cebpa, Cebpb, Celf1, Celf2, Celf4, Cep55, Cfap53, Cfap70, Cfc1, Cfl2, Cftr, Chaserr, Chd2, Chd4, Chd7, Chrna3, Chrng, Chst14, Cic, Cit,
Cited2, Clcf1, Clcn7, Cldn7, Clmp, Clp1, Clps, Clptm1, Clta, Cnga2, Cngb1, Cnpy3, Cnr1, Cntn1, Col10a1, Col17a1, Col19a1, Col1a1, Col2a1, Col3a1, Col4a1, Col4a2, Col5a2, Col7a1, Cpeb2,
Cpeb4, Cps1, Creb1, Crebbp, Crim1, Crkl, Csf1, Csf1r, Csf2, Csnk1d, Csrnp1, Csrp3, Cst6, Ctbp1, Ctcf, Ctsl, Cux1, Cybb, Cyfip2, Cyp11b2, Cyp1a2, Cyp24a1, Cyp7a1, Cys1, Dab1,
Dbh, Dbt, Dchs1, Dcx, Defb1, Dgat2, Dhrs7b, Discn, Dlg4, Dlk1, Dll3, Dlx5, Dmbx1, Dmtf1, Dnaaf2, Dnaaf3, Dnaaf4, Dnah5, Dnai1, Dnajc6, Dnm1, Dnm3os, Dnmt3a, Dnmt3b, Dok7,
Dpp9, Dppa4, Drc1, Drd1, Drgx, Dscam, Dscaml1, Dsg3, Dsg4, Dst, Dusp6, Dvl3, Dyrk1a, E2f3, E2f4, Ebf2, Ebp, Edaradd, Edn2, Edn3, Ednrb, Efna5, Efnb2, Egfr, Egr2,
Egr3, Ehd1, Ehmt1, Eif2ak3, Eif2ak4, Elavl2, Elf3, Elk3, Eln, Elp1, Emb, En1, Ep300, Epas1, Epc1, Epcam, Eps15l1, Erbb3, Ercc1, Ercc5, Eri1, Errfi1, Esrrg, Ets1, Etv5,
Evc, Eya4, Ezr, F10, F2, F2rl1, F3, F8, F9, Fah, Fam20a, Fam20c, Fam83h, Fancd2, Fat1, Fbln1, Fbn1, Fbxl12, Fbxo22, Fbxo41, Fbxo7, Fermt1, Fermt3, Fgf15, Fgf3,
Fgf8, Fgf9, Fgfr1, Fgfr2, Fgfr3, Fgg, Fign, Fkrp, Flg, Flna, Flnb, Flrt2, Flrt3, Flt4, Fmc1, Fosl2, Foxa1, Foxa2, Foxb1, Foxe1, Foxf1, Foxf2, Foxi3, Foxj1, Foxl1,
Foxl2, Foxn1, Foxn3, Foxn4, Foxp2, Foxp3, Fras1, Fryl, Fshr, Fto, Fus, Fut8, Gab1, Gabbr1, Gabra1, Gabra2, Gabrd, Gabrg2, Galc, Gamt, Gap43, Gars1, Gas1, Gas2l3, Gas8,
Gata1, Gata2, Gba1, Gcgr, Gch1, Gck, Gdf6, Gga2, Ghr, Gigyf2, Git1, Gja1, Gk, Gldc, Glg1, Gli2, Gli3, Glis3, Glra1, Glrb, Glyr1, Gmnc, Gnai2, Gnal, Gnao1,
Gnas, Gnasas1, Gnb5, Gne, Gpc3, Gpd2, Gpi1, Gpr4, Gprc5b, Grem1, Gria2, Grid2, Grin1, Grin2b, Gtf2h5, Gusb, Hacd2, Haglr, Hap1, Hbegf, Hcfc1, Hcn2, Hdac2, Hdac4, Hdac8,
Hecw2, Heg1, Hells, Helt, Herc2, Hes7, Hesx1, Hey2, Hip1, Hmga2, Hmgcs2, Hmox1, Hmx3, Hoatz, Hopx, Hoxa1, Hoxa5, Hoxb1, Hoxb2, Hoxc13, Hoxc4, Hoxc8, Hoxd3, Hp, Hp1bp3,
Hpdl, Hps1, Hs3st1, Hs6st1, Hsd11b2, Hsd17b4, Hsd3b7, Hsf2, Htr2b, Htr2c, Hyal2, Hydin, Id2, Id4, Ifih1, Ifitm5, Ift56, Ift88, Igf1, Igf2, Igf2bp1, Igf2r, Ighmbp2, Ikbkg, Ikzf1,
Il6st, Inhbb, Inka1, Inpp4a, Inppl1, Ins2, Insr, Intu, Invs, Irf2bp2, Irf6, Irs1, Itga8, Itga9, Itgb1bp1, Itgb3, Itgb8, Itpa, Itpr1, Jade1, Jag1, Jag2, Jam3, Jun, Kat2a,
Kat6b, Kcmf1, Kcna1, Kcna2, Kcnc1, Kcnj1, Kcnj10, Kcnn2, Kcnq2, Kdm3b, Kdm6b, Keap1, Kif14, Kif19a, Kif1a, Kif26a, Kirrel1, Kit, Kitl, Klf1, Klf3, Klf7, Klhl40, Kmt2e, Krt1,
Krt14, Krt16, Krt4, Krt6a, Krt6b, L1cam, Lama2, Lama3, Lamb2, Lamb3, Lamc2, Large1, Lats1, Lbr, Ldb3, Ldha, Lef1, Lefty1, Lefty2, Lep, Lfng, Lgi1, Lgi4, Lgr4, Lhx5,
Lhx6, Lhx8, Lif, Lin28a, Lipi, Llgl2, Lman1, Lmf1, Lmna, Lmo7, Lmod2, Lmx1a, Lnpk, Loxl3, Lpar1, Lpcat3, Lpin1, Lrp5, Lrp6, Lrpap1, Lrrc4b, Lrrc7, Ltbp4, Maf, Mafb,
Magel2, Magi2, Magoh, Maml1, Map1b, Map3k12, Mark2, Mark3, Maz, Mbd5, Mbnl2, Mboat7, Mc2r, Mcidas, Mcm4, Mcrip1, Mdfi, Mdfic, Mecom, Mef2a, Mefv, Meg3, Meox2, Mest, Mettl23,
Mex3a, Mfsd12, Mfsd2a, Mgat2, Mgrn1, Micu1, Mir124a-1, Mir124a-1hg, Mir205, Mir92-1, Mitf, Mllt3, Mmp14, Mmut, Mnt, Mocs1, Mocs2, Morrbid, Mrap, Msi2, mt-Rnr2, Mtf2, Mus81, Musk, Mybpc1,
Mycn, Myh10, Myh11, Myh6, Myl9, Mymk, Mymx, Myo5a, Myo9a, Myocd, Myt1, Nacc1, Nags, Naxd, Ndn, Neb, Nedd4l, Nek1, Nek7, Neurod1, Neurod4, Neurog2, Neurog3, Nexn, Nf1,
Nfasc, Nfat5, Nfe2, Nfia, Nfib, Nfkbia, Ngf, Ngly1, Nin, Nipbl, Nisch, Nkx1-1, Nkx2-2, Nkx2-3, Nkx2-5, Nlrp3, Nme1, Nos3, Noto, Notum, Nova1, Nova2, Npas3, Nphp3, Nphs1,
Nphs2, Nppc, Npr2, Npr3, Nr1d1, Nr2f2, Nr3c1, Nr3c2, Nr5a1, Nrdc, Nrg2, Nrk, Nrp1, Nrp2, Nrxn2, Nrxn3, Nsd2, Nsdhl, Ntf3, Ntn1, Ntrk1, Ntrk2, Ntrk3, Oca2, Odad3,
Onecut1, Otc, Otp, Otx1, Otx2, Ovol1, Pafah1b1, Pax2, Pax3, Pax4, Pax5, Pax6, Pax7, Pax8, Pax9, Pcbp2, Pcca, Pcdh10, Pck1, Pclo, Pcsk1, Pcsk5, Pde4d, Pdgfa, Pdgfc,
Pdgfra, Pdgfrb, Pdlim7, Pdx1, Pdzrn3, Peg3, Pepd, Perp, Pex1, Pex2, Pex5, Pgm3, Phf13, Phf2, Phf6, Phip, Phox2a, Phox2b, Pias4, Picalm, Pik3ca, Pik3r1, Pikfyve, Pitpna, Pitx2,
Pkd1, Pkd1l1, Pkd2, Plac1, Plagl1, Plagl2, Plcb1, Plcb4, Plec, Plekha1, Plp1, Plppr4, Pls3, Pmp22, Polr2a, Polr3gl, Pomgnt1, Pon3, Por, Postn, Pou3f1, Pou3f2, Pparg, Ppargc1a, Ppargc1b,
Ppia, Ppib, Ppm1k, Ppm1l, Ppp1r13l, Ppp2r5c, Ppp2r5d, Prdm1, Prickle1, Prkab1, Prkaca, Prkch, Prkdc, Prkg1, Prmt3, Prmt9, Prokr2, Prop1, Prox1, Prss8, Prtg, Psen1, Psip1, Ptch1, Ptger4,
Ptgs2, Pthlh, Ptpn2, Ptpn6, Ptpn9, Ptprs, Pts, Pura, Qki, Rabgef1, Rad9b, Rai1, Rap1b, Rap1gds1, Rassf9, Rb1, Rbl1, Rbpms, Rc3h2, Rce1, Rcor1, Recql4, Reln, Ren1, Rere,
Ret, Rfx6, Rgmb, Rgs10, Rhbdf1, Rif1, Rigi, Rims1, Ripk1, Rit1, Rlf, Rnd3, Robo2, Rock1, Rora, Rpl27a, Rpl38, Rpl5, Rplp1, Rps12, Rps27l, Rsph9, Runx1, Runx1t1, Runx2,
Runx3, Rxra, Ryr2, S1pr2, Sall4, Samd1, Satb1, Sbf1, Scg5, Schip1, Scn1a, Scn1b, Scn2a, Scn5a, Scn8a, Scn9a, Scnn1a, Scnn1b, Scnn1g, Sdccag8, Sdr9c7, Selenop, Sema3a, Senp1, Serp1,
Serpinc1, Sf3b2, Sftpa1, Sgpl1, Sgpp1, Sh3pxd2b, Sh3rf2, Shank2, Shisa2, Shox2, Shtn1, Sim2, Sirt1, Slc11a2, Slc12a1, Slc12a2, Slc12a5, Slc17a5, Slc17a6, Slc18a2, Slc19a1, Slc1a2, Slc20a1, Slc23a1, Slc25a12,
Slc26a3, Slc2a1, Slc2a2, Slc30a4, Slc34a1, Slc35c1, Slc37a4, Slc38a3, Slc38a4, Slc39a4, Slc43a2, Slc4a1, Slc4a2, Slc4a4, Slc52a3, Slc6a4, Slc6a5, Slc7a10, Slc9a1, Slc9a6, Slco2a1, Slfn14, Slitrk1, Smad1, Smarca4,
Smarcad1, Smarcc2, Smc3, Smg9, Smoc1, Smpd3, Smtn, Snap25, Snap91, Snrk, Snrpn, Snx27, Snx5, Socs1, Socs7, Sod2, Sorbs2, Sox10, Sox18, Sox2, Sox3, Sox6, Sp2, Sp4, Sp9,
Spef2, Speg, Spi1, Spin1, Spink1, Sppl3, Spry1, Spry2, Spry4, Spta1, Sptb, Src, Srebf1, Srsf5, St14, Star, Stat3, Stim1, Stk36, Stra6, Strada, Strbp, Stub1, Stx1b, Stxbp5l,
Suco, Sulf2, Sumf1, Surf1, Sv2a, Syk, Syne1, Syngap1, Synj1, Syt1, Syt13, T, Tab1, Tab2, Tardbp, Tbc1d24, Tbk1, Tbp, Tbr1, Tbx1, Tbx3, Tbx5, Tcf12, Tcf20, Tcf3,
Tcf4, Tcirg1, Ten1, Tet2, Tex19.1, Tfap2b, Tfcp2l1, Tgfb1, Tgfb3, Th, Thra, Tia1, Tial1, Tie1, Tinagl1, Tiparp, Tk1, Tk2, Tmem216, Tmem67, Tmprss6, Tmtc3, Tnfaip3, Tnfrsf11b, Tnks2,
Tnni2, Tnni3, Tns3, Tor1a, Tph2, Tpm2, Traf2, Traf3, Traf6, Trf, Trip13, Trp53, Trp53bp2, Trp73, Trpm6, Tsc1, Tspan15, Ttc7, Ttc8, Tubb4b, Tulp3, Tut4, Twist2, Twsg1, Ube2j1,
Ube2w, Ube3a, Ubr3, Ulk4, Unc13a, Unc79, Uox, Upk2, Usf2, Usp1, Utf1, Vac14, Vamp1, Vamp2, Vamp8, Vcam1, Vcp, Vegfa, Vgf, Vkorc1, Wasf1, Wdr1, Wfdc2, Wnt4, Wt1os,
Wwox, Wwtr1, Xdh, Xirp2, Xpnpep1, Xrcc5, Ywhaz, Zeb1, Zfhx3, Zfp148, Zfp36l2, Zfp385a, Zfp423, Zfp57, Zfp800, Zfp871, Zfp950, Zfx, Zic1, Zic2, Zic3, Zic4, Zic5, Zmpste24, Zmynd10,
Zswim6
